Disease: Human Influenza
Species: Mus musculus
Database: Rat Genome Database disease ontology annotations
Description: An acute viral infection in humans involving the respiratory tract. It is marked by inflammation of the NASAL MUCOSA; the PHARYNX; and conjunctiva, and by headache and severe, often generalized, myalgia.
Identifier: DOID:9001488
Synonyms: Human Flu; Influenza in Human; Influenza in Humans
Parent terms: is a influenza; is a Respiratory Tract Infections
Child terms with annotated genes: influenza A (20)
Evidence codes: IAGP association of genotype and phenotype; IDA direct assay; IEP expression pattern; IMP mutant phenotype; ISO sequence orthology

Genes annotated directly (99):
- Abo (ABO, alpha 1-3-N-acetylgalactosaminyltransferase and alpha 1-3-galactosyltransferase): ISO PMID:6189297 | susceptibility, ISO PMID:4375858
- Apol6 (apolipoprotein L 6): ISO from CTD PMID:23326326
- Atf3 (activating transcription factor 3): ISO from CTD PMID:23326326
- C3 (complement component 3): IMP PMID:21408070
- Casp1 (caspase 1): IMP PMID:19362023
- Cat (catalase): IDA PMID:16804020; IDA PMID:20653246; ISO PMID:19959187
- Ccl11 (C-C motif chemokine ligand 11): IEP PMID:12707338; IEP PMID:20656925
- Ccl2 (C-C motif chemokine ligand 2): IEP PMID:20967263; ISO from CTD PMID:23326326
- Ccl28 (C-C motif chemokine ligand 28): resistance, IMP PMID:19847203
- Ccl5 (C-C motif chemokine ligand 5): IEP PMID:20656925 | susceptibility, IMP PMID:16208318
- Ccl8 (C-C motif chemokine ligand 8): ISO from CTD PMID:23326326
- Ccr5 (C-C motif chemokine receptor 5): IMP PMID:18617426; IMP PMID:19039768 | severity, ISO PMID:20875295
- Cd14 (CD14 antigen): IMP PMID:17825924
- Cd209a (CD209a antigen): susceptibility, ISO PMID:21191006
- Cd28 (CD28 antigen): IMP PMID:21389258
- Cd40 (CD40 antigen): IEP PMID:19922665
- Cd80 (CD80 antigen): IAGP PMID:10604996; IEP PMID:19922665
- Cd86 (CD86 antigen): IEP PMID:19933871
- Crp (C-reactive protein, pentraxin-related): ISO PMID:21509252
- Csf2 (colony stimulating factor 2 (granulocyte-macrophage)): IMP PMID:21474645; ISO PMID:20427198
- Cxcl1 (C-X-C motif chemokine ligand 1): IEP PMID:17348295; IEP PMID:20656925
- Cxcl10 (C-X-C motif chemokine ligand 10): ISO from CTD PMID:23326326
- Cxcl2 (C-X-C motif chemokine ligand 2): IEP PMID:20967263; IEP PMID:21251691
- Ddx60 (DExD/H box helicase 60): ISO from CTD PMID:23326326
- Egr1 (early growth response 1): IEP PMID:21289196
- Eif2ak2 (eukaryotic translation initiation factor 2-alpha kinase 2): ISO from CTD PMID:23326326
- Foxp2 (forkhead box P2): IEP PMID:18248790
- Gbp2b (guanylate binding protein 2b): ISO from CTD PMID:23326326
- H2-Eb1 (histocompatibility 2, class II antigen E beta): ISO PMID:19386707
- H2-M3 (histocompatibility 2, M region locus 3): ISO PMID:21087648
- Herc6 (hect domain and RLD 6): ISO from CTD PMID:23326326
- Ifi27 (interferon, alpha-inducible protein 27): ISO from CTD PMID:23326326
- Ifi35 (interferon-induced protein 35): ISO from CTD PMID:23326326
- Ifi44 (interferon-induced protein 44): ISO from CTD PMID:23326326
- Ifi44l (interferon-induced protein 44 like): ISO from CTD PMID:23326326
- Ifih1 (interferon induced with helicase C domain 1): ISO from CTD PMID:23326326
- Ifit1bl1 (interferon induced protein with tetratricpeptide repeats 1B like 1): ISO from CTD PMID:23326326
- Ifit2 (interferon-induced protein with tetratricopeptide repeats 2): ISO from CTD PMID:23326326
- Ifit3 (interferon-induced protein with tetratricopeptide repeats 3): ISO from CTD PMID:23326326
- Ifitm3 (interferon induced transmembrane protein 3): ISO from CTD PMID:23326326; ISO from ClinVar PMID:25741868 | susceptibility, ISO from OMIM
- Il10 (interleukin 10): susceptibility, IMP PMID:20200252
- Il12b (interleukin 12b): IDA PMID:16389596
- Il13 (interleukin 13): ISO PMID:20003352
- Il15 (interleukin 15): IEP PMID:20212069; IMP PMID:21098221; ISO PMID:19234203
- Il15ra (interleukin 15 receptor, alpha chain): IDA PMID:21098221
- Il17a (interleukin 17A): IEP PMID:19783685; IMP PMID:19265125
- Il17ra (interleukin 17 receptor A): IMP PMID:19783685
- Il18 (interleukin 18): IMP PMID:15606801
- Il1a (interleukin 1 alpha): IEP PMID:11535264
- Il1b (interleukin 1 beta): IDA PMID:20438620
- Il1rn (interleukin 1 receptor antagonist): ISO PMID:9439800 | disease progression, ISO PMID:20840779
- Il2 (interleukin 2): ISO PMID:21603856
- Il22 (interleukin 22): IEP PMID:21178015; IMP PMID:20504940
- Il4 (interleukin 4): IEP PMID:21092162
- Il6 (interleukin 6): IEP PMID:20731583
- Irf7 (interferon regulatory factor 7): ISO from CTD PMID:23326326
- Isg15 (ISG15 ubiquitin-like modifier): ISO from CTD PMID:23326326
- Lamp3 (lysosomal-associated membrane protein 3): ISO from CTD PMID:23326326
- Ly6e (lymphocyte antigen 6 family member E): ISO from CTD PMID:23326326
- Lyst (lysosomal trafficking regulator): ISO from CTD PMID:26597256
- Mmp9 (matrix metallopeptidase 9): IEP PMID:20299740
- Mx1 (MX dynamin-like GTPase 1): ISO from CTD PMID:23326326
- Nos1 (nitric oxide synthase 1, neuronal): IEP PMID:9552178
- Nos2 (nitric oxide synthase 2, inducible): IEP PMID:17674769; IEP PMID:18080188; IMP PMID:17030871
- Oas1g (2'-5' oligoadenylate synthetase 1G): ISO from CTD PMID:23326326
- Oas2 (2'-5' oligoadenylate synthetase 2): ISO from CTD PMID:23326326
- Oas3 (2'-5' oligoadenylate synthetase 3): ISO from CTD PMID:23326326
- Oasl1 (2'-5' oligoadenylate synthetase-like 1): ISO from CTD PMID:23326326
- Or5an1 (olfactory receptor family 5 subfamily AN member 1): ISO from CTD PMID:23326326
- Parp12 (poly (ADP-ribose) polymerase family, member 12): ISO from CTD PMID:23326326
- Plscr1 (phospholipid scramblase 1): ISO from CTD PMID:23326326
- Prf1 (perforin 1 (pore forming protein)): ISO from CTD PMID:26597256
- Ptgs2 (prostaglandin-endoperoxide synthase 2): IMP PMID:16272346
- Rigi (RNA sensor RIG-I): ISO from CTD PMID:23326326
- Rsad2 (radical S-adenosyl methionine domain containing 2): ISO from CTD PMID:23326326
- Rtp4 (receptor transporter protein 4): ISO from CTD PMID:23326326
- Sco2 (SCO2 cytochrome c oxidase assembly protein): ISO from CTD PMID:23326326
- Serping1 (serine (or cysteine) peptidase inhibitor, clade G, member 1): ISO from CTD PMID:23326326
- Sftpd (surfactant associated protein D): IMP PMID:16787926
- Siglec1 (sialic acid binding Ig-like lectin 1, sialoadhesin): ISO from CTD PMID:23326326
- Slc22a8 (solute carrier family 22 (organic anion transporter), member 8): ISO from CTD PMID:23129053
- Stat1 (signal transducer and activator of transcription 1): ISO from CTD PMID:23326326
- Tdrd7 (tudor domain containing 7): ISO from CTD PMID:23326326
- Tlr2 (toll-like receptor 2): ISO PMID:18657324
- Tlr3 (toll-like receptor 3): IEP PMID:16789835; IMP PMID:18654661
- Tmprss11d (transmembrane protease, serine 11d): ISO from CTD PMID:20237084
- Tmprss4 (transmembrane protease, serine 4): ISO from CTD PMID:26889029
- Tnf (tumor necrosis factor): ISO PMID:21062445
- Tnfaip6 (tumor necrosis factor alpha induced protein 6): ISO from CTD PMID:23326326
- Tnfrsf1a (tumor necrosis factor receptor superfamily, member 1a): IMP PMID:17182684; ISO PMID:19497758
- Tnfsf10 (tumor necrosis factor (ligand) superfamily, member 10): ISO from CTD PMID:23326326
- Tor1b (torsin family 1, member B): ISO from CTD PMID:23326326
- Trex1 (three prime repair exonuclease 1): ISO from CTD PMID:23326326
- Trim30a (tripartite motif-containing 30A): ISO from CTD PMID:23326326
- Ube2l6 (ubiquitin-conjugating enzyme E2L 6): ISO from CTD PMID:23326326
- Ugcg (UDP-glucose ceramide glucosyltransferase): ISO from CTD PMID:33639165
- Xaf1 (XIAP associated factor 1): ISO from CTD PMID:23326326
- Xist (inactive X specific transcripts): ISO from CTD PMID:23326326
- Zcchc2 (zinc finger, CCHC domain containing 2): ISO from CTD PMID:23326326

Further genes annotated to more specific terms (17):
Duox2, Ppia, Saa1, Mir146, Duox1, Mapk8, Mavs, Stat2, Marco, Atm, Map3k8, Il21, Btk, Lrg1, Ripk3, Plac8, Il27
